# presumptive hypochord

Organism: Danio rerio
Source: Alliance of Genome Resources curated wild-type expression
Aspect: zebrafish anatomy

Tissue along the  lateral edges of the shield that is fated to develop into the hypochord.

Genes expressed here (5):
- rock2b (rho-associated, coiled-coil containing protein kinase 2b): (Segmentation:5-9 somites, RNA in situ) PMID:21098560
- frem3 (Fras1 related extracellular matrix 3): (Segmentation:5-9 somites, RNA in situ) PMID:19007914
- hes4 (hes family bHLH transcription factor 4): (Segmentation:1-4 somites, RNA in situ) PMID:15739223; (Gastrula:75%-epiboly, RNA in situ) PMID:15739223
- rbp7b (retinol binding protein 7b, cellular): (Gastrula:Bud, RNA in situ) PMID:20398800
- spon2a (spondin 2a, extracellular matrix protein): (Segmentation:5-9 somites, RNA in situ) PMID:9441663

Identifier: ZFA:0001217
Parent terms: is a presumptive structure
